Organism: Homo sapiens
Source: Harmonizome dataset Pathway Commons Protein-Protein Interactions
Set type: interacting protein
Association: protein-protein associations from low-throughput or high-throughput protein-protein interaction data
Measurement: association by data aggregation

Genes (1):
- DAO (D-amino acid oxidase)

Gene list: DAOA
D-amino acid oxidase activator. This gene encodes a protein that may function as an activator of D-amino acid oxidase, which degrades the gliotransmitter D-serine, a potent activator of N-methyl-D-aspartate (NMDA) type glutamate receptors. Studies also suggest that one encoded isoform may play a role in mitochondrial function and dendritic arborization. Polymorphisms in this gene have been implicated in susceptibility to schizophrenia and bipolar affective disorder. Alternatively spliced transcript variants encoding different isoforms have been identified.[provided by RefSeq, Mar 2011] (NCBI Entrez Gene Database, 267012)
Link: http://www.ncbi.nlm.nih.gov/gene/267012
